Scleroatonic muscular dystrophy
Homo sapiens, Enrichr library Rare Diseases AutoRIF ARCHS4 Predictions

Set type: genes associated with a disease
Resource: https://amp.pharm.mssm.edu/geneshot/

Genes (200):
ABI3BP ABL1 ACTN1 ADAM33 ADAMTS2 ADGRA2 ALDH1L2 ANGPTL2 ANKRD52 ANO6 ARHGEF17 ATP2B4 ATP8B2 BGN BMP1 C1R C1S CALD1 CALU CAPN2 CAVIN1 CCDC80 CD151 CD248 CDC42BPB
CDH11 CEMIP CHPF CHPF2 CKAP4 CLIC4 CLMP CNOT12 COL12A1 COL15A1 COL16A1 COL1A1 COL1A2 COL3A1 COL4A2 COL5A1 COL5A2 COL6A1 COL6A2 COL6A3 COPZ2 CREB3L1 CRIM1 CRTAP CSPG4
CTHRC1 CYB5R3 CYBRD1 CYTH3 DDR2 ECE1 EFEMP2 EHD2 ELN EMILIN1 ENG EPAS1 EVC EXT1 FBLN1 FBLN2 FBLN5 FBN1 FKBP10 FKBP9 FLNA FN1 FNDC3B FRMD6 FSTL1
GAS6 GPC1 GREM1 H6PD HDLBP HEG1 HTRA1 IGFBP4 IGFBP6 ISLR ITGA11 ITGB1 ITGB5 ITGBL1 JCAD KANK2 KIRREL1 LAMA2 LAMA4 LAMB1 LAMB2 LAMC1 LASP1 LGALS1 LMO7
LOX LOXL1 LOXL2 LRP1 LRP10 LTBP1 LTBP2 MAP4 MARVELD1 MFGE8 MMP14 MMP2 MRC2 MRGPRF MVP MXRA5 MXRA8 MYH9 MYL9 MYLK MYO1C MYOF NBL1 NDST1 NEK7
NFE2L1 NIBAN2 NID1 NID2 NOTCH2 NUCB1 OSMR PALM2AKAP2 PAMR1 PARVA PCDHGA12 PCDHGB5 PCOLCE PDGFRB PDLIM7 PLOD1 PODN POFUT2 PRRX1 PRRX2 PTK7 PXDC1 PXDN RAB11FIP5 RCN3
RECK RPS6KA2 RRAS RRBP1 SCARF2 SDF4 SEC24D SEC61A1 SERPINH1 SH3PXD2A SHC1 SKI SLC12A4 SLC39A13 SLC39A7 SLIT3 SMTN SNX33 SNX9 SORBS3 SPARC SRPX SSC5D SURF4 SYDE1
TAGLN TAOK2 TBC1D2B TGFB1I1 THBS1 THBS2 TIMP2 TLN1 TMEM119 TMEM214 TNS1 TNS2 TPM2 TPM4 TRAM2 TRIO TRIOBP TSPAN4 TWIST2 VASN VEGFC WDR1 WNT5B ZC3H7B ZNF469
